Propionic acidemia ORPHA:35
Homo sapiens, Enrichr library Orphanet Augmented 2021

Set type: genes associated with a disease
Resource: http://www.orphadata.org/

Genes (100):
- ACADM (acyl-CoA dehydrogenase medium chain)
- ACADSB (acyl-CoA dehydrogenase short/branched chain)
- ACAT1 (acetyl-CoA acetyltransferase 1)
- ACY1 (aminoacylase 1)
- ADGRA3 (adhesion G protein-coupled receptor A3)
- AFG3L2 (AFG3 like matrix AAA peptidase subunit 2)
- AFMID (arylformamidase)
- ALDH6A1 (aldehyde dehydrogenase 6 family member A1)
- ASS1 (argininosuccinate synthase 1)
- ATP5F1A (ATP synthase F1 subunit alpha)
- ATP5F1C (ATP synthase F1 subunit gamma)
- ATPAF1 (ATP synthase mitochondrial F1 complex assembly factor 1)
- BCKDHB (branched chain keto acid dehydrogenase E1 subunit beta)
- BPHL (biphenyl hydrolase like)
- CBR4 (carbonyl reductase 4)
- CEP70 (centrosomal protein 70)
- CLDN12 (claudin 12)
- CMBL (carboxymethylenebutenolidase homolog)
- COQ5 (coenzyme Q5, methyltransferase)
- COX11 (cytochrome c oxidase copper chaperone COX11)
- CTH (cystathionine gamma-lyase)
- CTPS2 (CTP synthase 2)
- DBT (dihydrolipoamide branched chain transacylase E2)
- DHTKD1 (dehydrogenase E1 and transketolase domain containing 1)
- DLAT (dihydrolipoamide S-acetyltransferase)
- DLD (dihydrolipoamide dehydrogenase)
- EARS2 (glutamyl-tRNA synthetase 2, mitochondrial)
- EHHADH (enoyl-CoA hydratase and 3-hydroxyacyl CoA dehydrogenase)
- ETFA (electron transfer flavoprotein subunit alpha)
- ETFDH (electron transfer flavoprotein dehydrogenase)
- FH (fumarate hydratase)
- GCSH (glycine cleavage system protein H)
- GFM1 (G elongation factor mitochondrial 1)
- GOT1 (glutamic-oxaloacetic transaminase 1)
- GOT2 (glutamic-oxaloacetic transaminase 2)
- GPAM (glycerol-3-phosphate acyltransferase, mitochondrial)
- GPHN (gephyrin)
- GPT2 (glutamic--pyruvic transaminase 2)
- GRHPR (glyoxylate and hydroxypyruvate reductase)
- GSTZ1 (glutathione S-transferase zeta 1)
- HACD3 (3-hydroxyacyl-CoA dehydratase 3)
- HADH (hydroxyacyl-CoA dehydrogenase)
- HBS1L (HBS1 like translational GTPase)
- HIBADH (3-hydroxyisobutyrate dehydrogenase)
- HIBCH (3-hydroxyisobutyryl-CoA hydrolase)
- HSD17B4 (hydroxysteroid 17-beta dehydrogenase 4)
- KCTD3 (potassium channel tetramerization domain containing 3)
- KLHL23 (kelch like family member 23)
- LARP1B (La ribonucleoprotein 1B)
- LARP4 (La ribonucleoprotein 4)
- LGR4 (leucine rich repeat containing G protein-coupled receptor 4)
- LRPPRC (leucine rich pentatricopeptide repeat containing)
- MAGI1 (membrane associated guanylate kinase, WW and PDZ domain containing 1)
- MCCC1 (methylcrotonyl-CoA carboxylase subunit 1)
- MCCC2 (methylcrotonyl-CoA carboxylase subunit 2)
- MDH1 (malate dehydrogenase 1)
- MMAB (metabolism of cobalamin associated B)
- MMUT (methylmalonyl-CoA mutase)
- MRPL19 (mitochondrial ribosomal protein L19)
- MRPL3 (mitochondrial ribosomal protein L3)
- MRPL42 (mitochondrial ribosomal protein L42)
- MRS2 (magnesium transporter MRS2)
- MTCH2 (mitochondrial carrier 2)
- MTHFD1 (methylenetetrahydrofolate dehydrogenase, cyclohydrolase and formyltetrahydrofolate synthetase 1)
- NADK2 (NAD kinase 2, mitochondrial)
- NARS2 (asparaginyl-tRNA synthetase 2, mitochondrial)
- NDUFA10 (NADH:ubiquinone oxidoreductase subunit A10)
- NDUFB5 (NADH:ubiquinone oxidoreductase subunit B5)
- NDUFS1 (NADH:ubiquinone oxidoreductase core subunit S1)
- NTPCR (nucleoside-triphosphatase, cancer-related)
- NUBPL (NUBP iron-sulfur cluster assembly factor, mitochondrial)
- OGDHL (oxoglutarate dehydrogenase L)
- PANK1 (pantothenate kinase 1)
- PCCA (propionyl-CoA carboxylase subunit alpha)
- PCCB (propionyl-CoA carboxylase subunit beta)
- PDHA1 (pyruvate dehydrogenase E1 subunit alpha 1)
- PDHB (pyruvate dehydrogenase E1 subunit beta)
- PDHX (pyruvate dehydrogenase complex component X)
- PDXDC1 (pyridoxal dependent decarboxylase domain containing 1)
- PEBP1 (phosphatidylethanolamine binding protein 1)
- PHYH (phytanoyl-CoA 2-hydroxylase)
- PPA2 (inorganic pyrophosphatase 2)
- PTCD3 (pentatricopeptide repeat domain 3)
- PTGR2 (prostaglandin reductase 2)
- RIDA (reactive intermediate imine deaminase A)
- SDHA (succinate dehydrogenase complex flavoprotein subunit A)
- SDHC (succinate dehydrogenase complex subunit C)
- SHMT1 (serine hydroxymethyltransferase 1)
- SLC30A9 (solute carrier family 30 member 9)
- SPATA7 (spermatogenesis associated 7)
- STAU2 (staufen double-stranded RNA binding protein 2)
- SUCLA2 (succinate-CoA ligase ADP-forming subunit beta)
- SUOX (sulfite oxidase)
- TMEM135 (transmembrane protein 135)
- TOM1L1 (target of myb1 like 1 membrane trafficking protein)
- TRUB2 (TruB pseudouridine synthase family member 2)
- TTC19 (tetratricopeptide repeat domain 19)
- UQCRC2 (ubiquinol-cytochrome c reductase core protein 2)
- WDR12 (WD repeat domain 12)
- ZC3H14 (zinc finger CCCH-type containing 14)
